intestinal
Homo sapiens, Harmonizome dataset Phosphosite Textmining Biological Term Annotations

Set type: biological term
Association: protein-biological term associations by occurrence of biological term in abstracts of publications describing phosphosite on protein
Measurement: association by text-mining

Genes (91):
MAP2K1 PTPN6 TRPC5 GSK3B EZR STAT3 ACACA CEACAM1 APC YES1 TCF7L2 RAF1 PXN ISYNA1 PEBP1 AKT1 VIPR1 KRT18 CTNNB1 BCAR1 NR0B2 NFKBIA CRIP2 ELAVL1 PTK2B
PLA2G4A GSK3A MYH9 DUSP4 RPS6 ITGB3 CFL1 KRT20 PTK6 STK11 CRTC2 KPNA2 RPTOR FRK S100A9 CHEK1 RACK1 IL6ST H3C1 SMAD2 PRKD1 PRKG2 LRP6 PHGDH SLC9A3
PRKCD TP53 PRKCI JAK2 MAPK3 JUN RELA CILK1 SLC3A2 KRT8 RPS6KA1 MTOR SRC ATF2 TNIK NOS2 MYL12B PTK2 CREB1 HSPB1 MAPK8 MAPK1 CTTN LIFR RGS19
BRCA1 CDX2 MAPK14 RFC1 EGFR ESR1 NOS3 RPS6KB1 ENPP1 PRKAA1 ATF1 RAC1 GUCY1A1 PPP1R1B EIF4EBP1 STK26
